Organism: Homo sapiens
Source: miEAA, miRTarBase mature

microRNAs (22):
- hsa-miR-509-5p
- hsa-miR-4639-3p
- hsa-miR-127-5p
- hsa-miR-6807-3p
- hsa-miR-561-5p
- hsa-miR-4418
- hsa-miR-935
- hsa-miR-509-3-5p
- hsa-miR-1304-3p
- hsa-miR-1229-3p
- hsa-miR-186-5p
- hsa-miR-335-5p
- hsa-miR-4756-3p
- hsa-miR-6794-3p
- hsa-miR-153-5p
- hsa-miR-3919
- hsa-miR-412-3p
- hsa-miR-155-5p
- hsa-miR-4761-5p
- hsa-miR-217-5p
- hsa-miR-627-3p
- hsa-miR-1197

microRNA set: PPL
